positive regulation of respiratory burst involved in inflammatory response
Sus scrofa, Gene Ontology annotations

Any process that increases the rate, frequency or extent of a phase of elevated metabolic activity, during which oxygen consumption increases made as a defense response ; this leads to the production, by an NADH dependent system, of hydrogen peroxide (H2O2), superoxide anions and hydroxyl radicals.

Identifier: GO:0060265
Parent terms: is a positive regulation of immune effector process; is a positive regulation of innate immune response; is a positive regulation of inflammatory response; is a positive regulation of multicellular organismal process; is a regulation of respiratory burst involved in inflammatory response; is a positive regulation of respiratory burst
Regulates: positively regulates respiratory burst involved in inflammatory response
Aspect: biological process
Evidence codes: IEA electronic annotation

Genes annotated directly (1):
- LBP (lipopolysaccharide binding protein): involved in, IEA
